# NONHSAG013564

Organism: Homo sapiens
Source: miEAA, NPInter mature

microRNAs (3):
hsa-miR-3167, hsa-miR-876-5p, hsa-miR-9-5p
